Disease: Ichthyosis, X-Linked
Species: Homo sapiens
Database: DisGeNET, all sources
UMLS: C0079588
Class: Disease or Syndrome

Score 0.3 or more (1):
STS

Score 0.1 to 0.3 (2):
MDM2, TP53

Score below 0.1, mostly text-mined (196):
FLG, EGFR, AKT1, SMUG1, CDKN2A, CRP, PDGFRA, PTEN, TNF, VEGFA, CD274, VCX3A, BRCA1, HIF1A, IGF1, ANOS1, ABCB1, PARP1, BCL2, CD44, CHEK1, CTNNB1, DMD, EGF, EWSR1,
HSPB1, HSPB2, KDR, KIT, MLH1, MMP9, ABCC1, MSH2, SERPINE1, PDCD1, PECAM1, VIM, HSPB3, RASSF1, HEATR3, MUC5B, ALB, ALK, ANXA5, ARSA, ATF1, BMP2, BRAF, BRCA2, CA9,
CASP3, CD8A, MS4A1, CD47, CD68, CDK1, CDC25C, COL7A1, COL11A2, CSF2, CSPG4, GADD45A, TIMM8A, ELANE, EPAS1, STOM, EPHB2, EPHB4, ERBB2, ERCC1, ERCC2, ERCC5, PTK2B, FGFR1, FMR1,
FOS, MTOR, GLB1, GSTA1, HCCS, CFH, HPGD, HRAS, HTC2, IRF8, IDS, IGF2, IL1B, IL6, LAG3, LAMB1, LGALS1, MDM4, MGMT, MITF, MKI67, MMP2, MRC1, MTAP, MUC1,
MYC, NME1, NRAS, PEBP1, SERPINA5, ABCB4, PIK3CA, PIK3CB, PIK3CD, PIK3CG, PIK3R2, PLAGL1, POLD1, PRKCB, MAPK1, MAPK8, KLK7, PSD, RARA, RASGRF1, BRD2, CCL2, CCL7, CX3CL1, SHBG,
SMARCB1, SPP1, SSX2, SS18, STAR, STAT3, TERT, TGFB1, TGM1, THBD, TIMP1, TIMP2, TOP2A, TST, TYMS, VEGFC, EZR, VIP, BEST1, WNT5A, FOSL1, HMGA2, MLRL, PUDP, LGR5,
TNFSF10, FBP2, CREG1, CFLAR, PROM1, PCLAF, GAB2, TACC3, HPSE, RAB40B, SPINK5, CHEK2, TBC1D9, MAPK8IP2, VCX, HPGDS, SETD2, PYCARD, FOXP3, UBASH3A, MIEF1, KRT20, PIWIL2, DEPDC1B, NLGN4X,
MIB1, HIF3A, RTN4R, IL33, PRIMA1, SUMF1, LPP-AS2, MIRLET7I, MIR152, MIR210, MIR215, MIR34B, VCX3B, MIR429, PRB2, SSX2B, MIR1226, PSC, EMSLR, LOC110806263, H3P10
